GO term: flocculation
Species: Nakaseomyces glabratus CBS 138
Database: Gene Ontology annotations
Description: The reversible, non-sexual aggregation of single-celled organisms in suspension to form aggregates of many cells known as flocs.
Identifier: GO:0000128
Synonyms: cell-cell adhesion involved in flocculation
Parent terms: is a biological process involved in intraspecies interaction between organisms; is a adhesion between unicellular organisms
Aspect: biological process
Evidence codes: IEA electronic annotation

Genes annotated directly (3):
- CAGL0E06600g: acts upstream of or within, IEA
- CAGL0I07293g: acts upstream of or within, IEA
- EPA23 (EPA23): acts upstream of or within, IEA
